Organism: Homo sapiens
Source: Enrichr library GeneSigDB
Set type: gene signatures transcribed from tables of published papers
Resource: https://pubmed.ncbi.nlm.nih.gov/22110038/

Genes (9):
TIMP2, DACH1, ITGA2B, SLC22A3, DLG3, MUC13, NDRG1, ADGRL1, RBPMS

Gene list: 18397756-TableS3b
Study: PMID:18397756
